Organism: Homo sapiens
Source: Gene Ontology annotations
Aspect: molecular function
Evidence codes: IBA biological aspect of ancestor; IDA direct assay; IEA electronic annotation; IPI physical interaction; ISS sequence or structural similarity

Genes annotated directly (10):
- IQGAP2 (IQ motif containing GTPase activating protein 2): enables, IDA (part of platelet; part of thrombin-activated receptor signaling pathway; part of regulation of actin cytoskeleton organization) PMID:12515716
- AVIL (advillin): enables, IDA PMID:29058690
- GMFG (glia maturation factor gamma): enables, IEA; IBA
- WHAMM (WASP homolog associated with actin, golgi membranes and microtubules): enables, IDA PMID:23087206; IBA
- CTTN (cortactin): enables, IEA
- SNX9 (sorting nexin 9): enables, IDA PMID:18388313
- PICK1 (protein interacting with PRKCA 1): enables, ISS
- GMFB (glia maturation factor beta): enables, IEA; IBA
- CORO1B (coronin 1B): enables, IDA PMID:16027158; IDA PMID:18775315; IPI with UniProtKB:P85970 PMID:22619279
- DNAI3 (dynein axonemal intermediate chain 3): enables, IDA PMID:32128961

Genes annotated directly: enables, IBA (5):
WASF1 NCKIPSD WASF3 JMY WASF2

GO term: Arp2/3 complex binding
Binding to an Arp2/3 complex, a protein complex that contains two actin-related proteins, Arp2 and Arp3, and five novel proteins (ARPC1-5).
Identifier: GO:0071933
Parent terms: is a protein-containing complex binding
